Phenotype: decreased protein localization to actin cortical patch, with protein mislocalized to cytoplasm
Species: Schizosaccharomyces pombe
Database: PomBase single-locus phenotype annotations
Description: A cell phenotype observed in the vegetative growth phase of the life cycle in which the localization of a protein to actin cortical patches is decreased, and some of the protein is present in the cytoplasm instead.
Identifier: FYPO:0006028
Synonyms: decreased protein localisation to actin cortical patch, with protein mislocalised to cytoplasm, during vegetative growth; decreased protein localization to actin cortical patch, with protein mislocalized to cytoplasm, during vegetative growth; decreased protein localization to actin patch, with protein mislocalized to cytoplasm; reduced protein localization to actin cortical patch, with protein mislocalized to cytoplasm, during vegetative growth
Parent terms: is a protein mislocalized to cytoplasm during vegetative growth; is a decreased protein localization to actin cortical patch

Genes whose perturbation gives this phenotype (1):
- fim1 (fimbrin): fim1+ (wild_type, Overexpression, microscopy) PMID:11694585; fim1-A2 (partial_amino_acid_deletion, Overexpression, microscopy) PMID:11694585; fim1-EA1 (partial_amino_acid_deletion, Overexpression, microscopy) PMID:11694585
